# Allergic bronchopulmonary aspergillosis

Organism: Homo sapiens
Source: Enrichr library Rare Diseases GeneRIF Gene Lists
Set type: genes associated with a disease
Resource: https://www.ncbi.nlm.nih.gov/gene/about-generif

Genes (22):
- CHIT1 (chitinase 1)
- HLA-DRB1 (major histocompatibility complex, class II, DR beta 1)
- HLA-DQB1 (major histocompatibility complex, class II, DQ beta 1)
- TNF (tumor necrosis factor)
- CCL17 (C-C motif chemokine ligand 17)
- TICAM1 (TIR domain containing adaptor molecule 1)
- CYBB (cytochrome b-245 beta chain)
- IL10 (interleukin 10)
- SFTPA1 (surfactant protein A1)
- SFTPD (surfactant protein D)
- IL4R (interleukin 4 receptor)
- IFNA1 (interferon alpha 1)
- SFTPA2 (surfactant protein A2)
- CFTR (CF transmembrane conductance regulator)
- LMAN1 (lectin, mannose binding 1)
- TLR9 (toll like receptor 9)
- CEACAM5 (CEA cell adhesion molecule 5)
- ENPP3 (ectonucleotide pyrophosphatase/phosphodiesterase 3)
- TLR4 (toll like receptor 4)
- EEA1 (early endosome antigen 1)
- MBL2 (mannose binding lectin 2)
- TLR2 (toll like receptor 2)
